Organism: Bos taurus
Source: Gene Ontology annotations
Aspect: biological process
Evidence codes: IBA biological aspect of ancestor; IEA electronic annotation; IMP mutant phenotype; ISS sequence or structural similarity; NAS non-traceable author statement; TAS traceable author statement

Genes annotated directly (13):
- DYNLT1 (dynein light chain Tctex-type 1): involved in, TAS PMID:10399916
- SYNDIG1 (synapse differentiation inducing 1): involved in, ISS; IEA
- SLU7 (SLU7 homolog, splicing factor): involved in, ISS
- SNX27 (sorting nexin 27): involved in, ISS
- SNX8 (sorting nexin 8): involved in, ISS; IBA
- KIF13A (kinesin family member 13A): involved in, IBA; IEA
- IFT27: involved in, ISS; IEA
- GRK2 (G protein-coupled receptor kinase 2): involved in, IMP PMID:11259422
- UNC93B1 (unc-93 homolog B1, TLR signaling regulator): involved in, IBA; IEA
- VIPAS39 (VPS33B interacting protein, apical-basolateral polarity regulator, spe-39 homolog): involved in, IEA; ISS; IBA
- CLTB (clathrin light chain B): involved in, NAS PMID:20493816; IEA
- TMED10 (transmembrane p24 trafficking protein 10): involved in, IBA; IEA
- CLTC (clathrin heavy chain): involved in, NAS PMID:20493816; IEA

Genes annotated directly: involved in, IEA (137):
FAM91A1, ACD, MYRIP, SNX10, CHML, COG3, IPO9, AP1G2, SEC24A, COPB2, STON1, AP1S1, AP3M1, AP2M1, SYTL2, SORCS2, AP1S2, TOMM20L, IPO7, AP3B2, SNX33, TOMM22, CHM, RAMP2, VPS18,
SNX5, RIMS2, AP2B1, WDR11, TNPO2, TMED2, SEC24C, F1ML34, CSE1L, XPOT, SYTL4, STX3, STON2, C19H17orf75, XPO6, CLTA, IPO5, VPS16, SEC23A, COPA, HDAC6, TUBA1A, AP4B1, SAR1B, RAB3B,
MPDZ, SYTL3, VTI1A, SEC23B, SNX13, FCHO1, KPNB1, SNX9, SYTL5, G3N118, RANBP17, SELENOS, GGA1, XPO7, LAPTM5, COPG1, VPS11, BLOC1S2, IPO13, IPO8, AP2S1, AP3S2, RIMS1, IPO4, AP2A2,
SCG5, STX2, ARCN1, TGFBRAP1, AP3D1, AP1B1, FCHO2, SRPRA, NGFR, AP1S3, VPS41, SEC61G, SEC61B, AP1M1, BCAP29, AP4E1, SNX2, BCAP31, XPO1, STX16, A0A3Q1N2B6, NUP214, EXOC6B, STX6, STX12,
SNX11, MLPH, VTI1B, RPH3A, XPO5, SNX1, EXOC6, COPB1, SGIP1, IPO11, SNAPIN, AP1M2, ABCA12, VPS39, AP3S1, GGA2, STX11, SNX6, F1N380, GGA3, VPS26C, AP1G1, AP3B1, RAMP3, TOMM20,
TNPO1, SEC24D, RPH3AL, AP3M2, TPR, SAR1A, COPG2, STX18, APPBP2, SYTL1, CD74, SEC24B

Genes annotated directly: involved in, IBA (44):
TMED6, STXBP2, RAB6A, STXBP1, TMED9, RAB5B, DNAJC27, TMED3, ARL14, ARF2, TMED4, RAB32, RABL3, IFT22, ARF1, ARFIP1, ARL1, A0A3Q1M9Q8, ARL4A, RAB21, ARF4, RAB5A, ARL4D, RAB1B, TMED1,
PICK1, ARL11, STX8, G5E666, ARL5A, TBC1D13, RAB38, ARF3, ARFRP1, VPS33B, VPS45, RAB19, RAB20, TMED5, ARL6, E1BE23, TRIM23, RAB17, ARFIP2

Genes annotated directly: involved in, IEA; IBA (14):
- NAPA (NSF attachment protein alpha)
- STX1B (syntaxin 1B)
- STX19 (syntaxin 19)
- STX5 (syntaxin 5)
- NAPB (NSF attachment protein beta)
- STX17 (syntaxin 17)
- VPS26A (VPS26, retromer complex component A)
- COPZ1 (COPI coat complex subunit zeta 1)
- STX7 (syntaxin 7)
- RIC1 (RIC1 homolog, RAB6A GEF complex partner 1)
- NAPG (NSF attachment protein gamma)
- VPS26B (VPS26, retromer complex component B)
- STX1A (syntaxin 1A)
- STX4 (syntaxin 4)

Genes annotated directly: involved in, IEA; ISS (4):
AP4M1, COG7, EHD1, USO1

Complexes and other annotated entities (1):
- Clathrin, endocytosis-mediating complex, CLTB variant: involved in, NAS PMID:20493816

Further genes annotated to more specific terms (141):
STRADA RAB7A TRAM1L1 GRIP2 SCARB2 NETO1 GRPEL1 ERBIN NUP188 SIRT6 HSPA4 NUP153 TERT SEC63 GRPEL2 TIMM44 RILPL2 RAB27B ATF2 NUP133 NUP107 SEC61A2 RAB8B TRAM2 TIMM23
BLOC1S6 NUP155 PEX6 TRAF3IP2 TOMM40L PEX13 LAMP2 NUP93 NUP160 TIMM21 SRP14 A0ABI0NSY0 NUP98 ZFYVE16 SNUPN PEX16 NUP62 DLG2 CLIP3 PEX19 TOMM40 KPNA5 G1K1D0 LOC132346044 PEX14
VPS28 BCL3 NUTF2 HSPA8 NEDD4 APPL2 SORT1 SNX16 PKD1 NSG1 PEX5 PTPN23 KPNA4 SEC61A1 E2F3 RILPL1 MON1B RANBP3L HSPA5 IGF2R TRAM1 VPS53 VPS36 SFN POM121C
MMP12 VPS37B PEX7 PEX26 SPRN XPO4 GCC2 HSPB1 TOMM7 KPNA2 STRADB CHP1 TIMM17A TIMM50 VPS4A PRICKLE1 NUP85 PEX10 C2CD5 RANBP2 PEX2 VPS8 SPAG17 VPS54 NOTCH1
LOC615521 NUP50 ROMO1 HEATR3 A0AAF6YN83 MON1A EGR2 G5E619 SRP54 PEX3 TIMM17B SEC62 LONP2 RAB11A ELAVL1 MTCH2 HIKESHI KPNA1 DNAJC19 RAN RANBP3 M6PR KPNA7 GNPTAB SEC13
VPS25 PAM16 VPS37C MAP1A VPS37D PEX12 TNPO3 FAM53C VPS35 STAT3 AKIRIN2 SORL1 LRRC7 SCRIB TGFB1 KPNA6

GO term: intracellular protein transport
The directed movement of proteins in a cell, including the movement of proteins between specific compartments or structures within a cell, such as organelles of a eukaryotic cell.
Identifier: GO:0006886
Parent terms: is a protein transport; is a intracellular transport; part of intracellular protein localization
Child terms with annotated genes: protein import into nucleus (55); protein export from nucleus (20); protein targeting to vacuole (24); protein transport within lipid bilayer (3); protein transport to vacuole involved in ubiquitin-dependent protein catabolic process via the multivesicular body sorting pathway (4); protein import into peroxisome membrane (6); intracellular protein transmembrane transport (45); misfolded protein transport (1); polyubiquitinated protein transport (1); protein transport along microtubule (8); neurotransmitter receptor transport, postsynaptic endosome to lysosome (1); endosome to plasma membrane protein transport (9); alpha helical protein insertion into mitochondrial outer membrane (1)
